PMC4012993 F6
Homo sapiens, Enrichr library PFOCR Pathways 2023

Study: PMC4012993
Set type: genes read from a pathway figure of a published paper
Resource: https://pfocr.wikipathways.org/

Genes (29):
- AKT2 (AKT serine/threonine kinase 2)
- AKT3 (AKT serine/threonine kinase 3)
- APC (APC regulator of Wnt signaling pathway)
- APPL1 (adaptor protein, phosphotyrosine interacting with PH domain and leucine zipper 1)
- AXIN2 (axin 2)
- BCL9 (BCL9 transcription coactivator)
- CCND1 (cyclin D1)
- DKK3 (dickkopf Wnt signaling pathway inhibitor 3)
- F2R (coagulation factor II thrombin receptor)
- FRAT1 (FRAT regulator of Wnt signaling pathway 1)
- FZD1 (frizzled class receptor 1)
- FZD2 (frizzled class receptor 2)
- FZD4 (frizzled class receptor 4)
- GSK3B (glycogen synthase kinase 3 beta)
- ILK (integrin linked kinase)
- JUN (Jun proto-oncogene, AP-1 transcription factor subunit)
- PAG1 (phosphoprotein membrane anchor with glycosphingolipid microdomains 1)
- PPARD (peroxisome proliferator activated receptor delta)
- RARA (retinoic acid receptor alpha)
- RARB (retinoic acid receptor beta)
- SFRP2 (secreted frizzled related protein 2)
- SOX11 (SRY-box transcription factor 11)
- SOX5 (SRY-box transcription factor 5)
- SRC (SRC proto-oncogene, non-receptor tyrosine kinase)
- TCF4 (transcription factor 4)
- WIF1 (Wnt inhibitory factor 1)
- WNT4 (Wnt family member 4)
- WNT5A (Wnt family member 5A)
- WNT7A (Wnt family member 7A)
